negative regulation of mesenchymal cell apoptotic process involved in metanephric nephron morphogenesis (GO:0072305)
Homo sapiens, miEAA, GO Annotations indirect mature

microRNAs (38):
- hsa-miR-100-3p
- hsa-miR-1180-5p
- hsa-miR-1207-5p
- hsa-miR-1237-5p
- hsa-miR-1252-5p
- hsa-miR-1321
- hsa-miR-146b-5p
- hsa-miR-199a-5p
- hsa-miR-199b-5p
- hsa-miR-2277-5p
- hsa-miR-3148
- hsa-miR-3184-5p
- hsa-miR-3200-5p
- hsa-miR-345-5p
- hsa-miR-423-5p
- hsa-miR-4270
- hsa-miR-4441
- hsa-miR-4488
- hsa-miR-4649-5p
- hsa-miR-4688
- hsa-miR-4697-5p
- hsa-miR-4739
- hsa-miR-4756-5p
- hsa-miR-4763-3p
- hsa-miR-486-3p
- hsa-miR-5090
- hsa-miR-570-3p
- hsa-miR-6721-5p
- hsa-miR-6729-5p
- hsa-miR-6743-5p
- hsa-miR-6754-5p
- hsa-miR-6775-5p
- hsa-miR-6805-5p
- hsa-miR-7106-5p
- hsa-miR-7114-3p
- hsa-miR-744-5p
- hsa-miR-766-5p
- hsa-miR-8068
